Organism: Homo sapiens
Source: Harmonizome dataset GAD Gene-Disease Associations
Set type: disease
Association: gene-disease associations curated from genetic association studies
Measurement: genetic association by data aggregation from genome-wide association and other genetic association studies

Genes (1):
- MBL2 (mannose binding lectin 2)

Set: common variable immunodeficiency;
A hypogammaglobulinemia that is results in insufficient production of antibodies needed to respond to exposure of pathogens and is characterized by low Ig levels with phenotypically normal B cells that can proliferate but do not develop into Ig-producing cells. Patients with common variable immunodeficiency have marked reduction in serum levels of both immunoglobulin G (IgG) and immunoglobulin A (IgA); about half of these patients also have reduced immunoglobulin M (IgM). (Human Disease Ontology, DOID_12177)
